GO term: alcohol dehydrogenase [NAD(P)+] activity
Species: Rattus norvegicus
Database: Gene Ontology annotations
Description: Catalysis of the reaction: an alcohol + NAD(P)+ = an aldehyde or ketone + NAD(P)H + H+.
Identifier: GO:0018455
Parent terms: is a oxidoreductase activity, acting on the CH-OH group of donors, NAD or NADP as acceptor
Child terms with annotated genes: alcohol dehydrogenase (NAD+) activity (25); alcohol dehydrogenase (NADP+) activity (45)
Aspect: molecular function
Evidence codes: IEA electronic annotation; ISO sequence orthology

Genes annotated directly (1):
- Dhrs4 (dehydrogenase/reductase 4): enables, ISO

Genes annotated directly: enables, IEA (4):
- Cbr1l1 (carbonyl reductase 1 like 1)
- Cbr1 (carbonyl reductase 1)
- Cbr1l2 (carbonyl reductase 1 like 2)
- Cbr1l3 (carbonyl reductase 1 like 3)

Further genes annotated to more specific terms (58):
Adhfe1, Cbr2l1, Akr1c14, Adh6a, Akr1b15, Dcxr, Rdh14, Akr1b10, Miox, Dhrs1, Akr1c12, Akr1c13, Akr1c2, Dhrs3, Akr1c3, Dhrs2, Akr1c1, Kcnab3, Rdh8, Dhrs7, Dhrs9, Cbr2, Sord, Kcnab2, Dhrsx,
Akr1b1, Rdh5, Rdh10, Adh1c, Akr1c19, Akr1b7, Hsd17b13, Adh7, Rdh16, Akr1c12l1, Hsd3b1, Rdh11, Dhrs7c, Rdh13, Adh4, Adh5, Rdh7, Akr7a3, Hsd11b1, Cbr3, Rdh12, Akr1a1, Akr7a2, Dhrs2l1, Kcnab1,
Akr1e2, Sdr9c7, Akr1c8, Sdr16c5, Hsd17b6, Akr1d1, Hsd17b10, Adh6
